hlh-8 (Twist-related protein)
Caenorhabditis elegans, TFLink, small- and large-scale evidence

Targets (97):
- cnk-1 (Connector enhancer of kinase suppressor of ras)
- ptrn-1 (Patronin (microtubule-binding protein) homolog)
- kars-1 (Lysine--tRNA ligase)
- exos-9 (Exosome complex component RRP45)
- dhhc-4 (DHHC-types zinc finger protein;Palmitoyltransferase;Zinc finger DHHC domain-containing protein 4)
- spe-48 (UBA domain-containing protein)
- let-630 (Small ribosomal subunit protein mS39)
- fbxb-85 (F-box domain-containing protein)
- cdc-14 (Tyrosine-protein phosphatase cdc-14)
- supr-1 (SUPpressor of Rpm-1)
- mppb-1 (Mitochondrial-processing peptidase subunit beta)
- mex-1 (C3H1-type domain-containing protein)
- lam-2 (Laminin-like protein lam-2)
- npp-6 (NUP160 middle TPR domain-containing protein)
- zipt-9 (Zinc transporter ZIP9)
- haf-6 (ABC transporter ATP-binding protein;Mitochondrial potassium channel ATP-binding subunit)
- mlcd-1 (Malonyl-CoA decarboxylase, mitochondrial)
- srv-21 (G-protein coupled receptors family 1 profile domain-containing protein)
- sre-23 (Serpentine Receptor, class E (Epsilon))
- coa-3 (Cytochrome c oxidase assembly factor 3)
- akap-17A (RRM domain-containing protein)
- hex-3 (beta-N-acetylhexosaminidase)
- plrg-1 (Pleiotropic regulator 1)
- swsn-3 (HMG box domain-containing protein)
- spd-5 (Spindle-defective protein 5)
- ech-5 (Enoyl-CoA hydratase, mitochondrial)
- rict-1 (RICTOR_N domain-containing protein;Rapamycin-insensitive companion of mTOR domain-containing protein)
- sws-1 (SWIM-type domain-containing protein)
- nfm-1 (FERM domain-containing protein)
- chst-1 (Carbohydrate sulfotransferase chst-1)
- prp-19 (Pre-mRNA-processing factor 19)
- mtcu-2 (Protein MTO1 homolog, mitochondrial)
- kat-1 (Acetyl-CoA acetyltransferase homolog, mitochondrial)
- nrde-2 (Nuclear exosome regulator NRDE2)
- cyn-10 (Peptidyl-prolyl cis-trans isomerase 10)
- duo-3 (OTU domain-containing protein;ubiquitinyl hydrolase 1)
- bag-1 (BAG family molecular chaperone regulator 1)
- fbxa-221 (F-box domain-containing protein)
- mrck-1 (Serine/threonine-protein kinase mrck-1;non-specific serine/threonine protein kinase)
- rnf-121 (E3 ubiquitin ligase rnf-121)
- ceh-20 (Homeobox protein ceh-20)
- rab-7 (Ras-related protein Rab-7a)
- mrps-35 (Small ribosomal subunit protein mS35 mitochondrial conserved domain-containing protein)
- sec-61.B (Protein transport protein Sec61 subunit beta)
- bmy-1 (Boca/MESD chaperone for YWTD beta-propeller-EGF)
- eif-3.E (Eukaryotic translation initiation factor 3 subunit E)
- sas-4 (Spindle assembly abnormal protein 4)
- ttc-4 (Cns1/TTC4 wheel domain-containing protein)
- mog-3 (Pre-mRNA-splicing factor CWC25 homolog)
- set-2 (Histone-lysine N-methyltransferase set-2)
- spcs-3 (Signal peptidase complex subunit 3)
- pinn-1 (Peptidyl-prolyl cis-trans isomerase)
- pptr-2 (Serine/threonine protein phosphatase 2A regulatory subunit)
- pfd-5 (putative prefoldin subunit 5)
- rpl-15 (Large ribosomal subunit protein eL15)
- smg-2 (Regulator of nonsense transcripts 1)
- twk-5 (Potassium channel domain-containing protein)
- atad-3 (ATPase family AAA domain-containing protein 3)
- idhg-1 (Isocitrate dehydrogenase)
- tasp-1 (TASPase homolog)
- wrt-3 (Warthog protein 3)
- rpl-37A (Large ribosomal subunit protein eL43)
- lin-66 (GATA-type domain-containing protein)
- lig-4 (DNA ligase IV)
- emb-1 (Anaphase-promoting complex subunit emb-1)
- pph-4.1 (Serine/threonine-protein phosphatase 4 catalytic subunit 1)
- lin-35 (Retinoblastoma-like protein homolog lin-35)
- ttll-4 (Tubulin polyglutamylase ttll-4)
- vps-51 (Vacuolar protein sorting-associated protein 51 homolog)
- nmad-1 (DNA N6-methyl adenine demethylase)
- eif-3.B (Eukaryotic translation initiation factor 3 subunit B)
- ufd-3 (PUL domain-containing protein;Ubiquitin fusion degradation protein 3 homolog)
- rps-23 (Small ribosomal subunit protein uS12)
- hach-1 (3-hydroxyisobutyryl-CoA hydrolase, mitochondrial)
- ears-2 (Nondiscriminating glutamyl-tRNA synthetase EARS2, mitochondrial)
- sec-15 (Exocyst complex component 6)
- mog-4 (putative pre-mRNA-splicing factor ATP-dependent RNA helicase mog-4)
- rpl-3 (Large ribosomal subunit protein uL3)
- nhr-255 (Nuclear Hormone Receptor family)
- cpsf-1 (Cleavage/polyadenylation specificity factor A subunit C-terminal domain-containing protein;putative cleavage and polyadenylation specificity factor subunit 1)
- hcp-6 (Condensin-2 complex subunit hcp-6)
- eel-1 (HECT-type E3 ubiquitin transferase)
- prp-21 (uncharacterized protein)
- rps-24 (Small ribosomal subunit protein eS24)
- gfm-1 (Elongation factor G, mitochondrial)
- dnj-28 (J domain-containing protein)
- trap-3 (Translocon-associated protein subunit gamma)
- bet-2 (Bromo domain-containing protein)
- cept-2 (diacylglycerol cholinephosphotransferase)
- mrt-2 (Cell cycle checkpoint protein RAD1 homolog mrt-2)
- mrps-28 (Mitochondrial Ribosomal Protein, Small)
- klp-11 (Kinesin-like protein)
- dpm-3 (putative dolichol-phosphate mannosyltransferase subunit 3)
- sre-1 (Serpentine receptor class epsilon-1)
- ftt-2 (14-3-3 domain-containing protein;14-3-3-like protein 2)
- gsa-1 (Guanine nucleotide-binding protein G(s) subunit alpha)
- srt-63 (Serpentine Receptor, class T)
